Organism: Drosophila melanogaster
Source: Alliance of Genome Resources disease annotations
Evidence codes: IEA electronic annotation

Associated genes (4):
- betaTub56D (beta-Tubulin at 56D): implicated via orthology, IEA based on TUB2 (Sce)
- betaTub60D (beta-Tubulin at 60D): implicated via orthology, IEA based on TUB2 (Sce), TUBB3 (Hsa)
- betaTub85D (beta-Tubulin at 85D): implicated via orthology, IEA based on TUB2 (Sce)
- betaTub97EF (beta-Tubulin at 97EF): implicated via orthology, IEA based on TUB2 (Sce)

Disease: complex cortical dysplasia with other brain malformations 1
A complex cortical dysplasia with other brain malformations that has material basis in autosomal dominant inheritance of heterozygous mutation in the tubulin beta 3 class III (TUBB3) gene on chromosome 16q24.3.
Identifier: DOID:0090137
Synonyms: CDCBM1; cortical dysgenesis with pontocerebellar hypoplasia due to TUBB3 mutation
Parent terms: is a autosomal dominant disease; is a complex cortical dysplasia with other brain malformations
